# WDR5

Organism: Homo sapiens
Source: miEAA, NPInter precursor

microRNAs (2):
hsa-mir-30c-1, hsa-mir-4508
